Organism: Homo sapiens
Source: miEAA, miRTarBase mature

microRNAs (7):
hsa-miR-1976, hsa-miR-411-5p, hsa-miR-4722-3p, hsa-miR-6727-3p, hsa-miR-6747-3p, hsa-miR-6791-3p, hsa-miR-6829-3p

microRNA set: 2022-03-07 00:00:00
